# cellular response to light stimulus (GO:0071482)

Organism: Danio rerio
Source: FishEnrichr library GO Biological Process GeneRIF Predicted zscore
Set type: genes predicted for the term from their co-expression with genes already linked to it

Genes (61):
- abrab (actin binding Rho activating protein b)
- aicda (activation induced cytidine deaminase)
- asic1a (acid sensing ion channel subunit 1a)
- avpr1ab (arginine vasopressin receptor 1Ab)
- cc2d2a (coiled-coil and C2 domain containing 2A)
- cd180 (CD180 molecule)
- celf2 (cugbp, Elav-like family member 2)
- cldn15lb (claudin 15-like b)
- csf3a (colony stimulating factor 3 (granulocyte) a)
- cxcr2 (C-X-C motif chemokine receptor 2)
- cyp19a1a (cytochrome P450 family 19 subfamily A member 1a)
- cyp21a2 (cytochrome P450 family 21 subfamily A member 2)
- dnaaf11 (dynein axonemal assembly factor 11)
- draxina (dorsal inhibitory axon guidance protein a)
- egfra (epidermal growth factor receptor a (erythroblastic leukemia viral (v-erb-b) oncogene homolog, avian))
- elovl5 (ELOVL fatty acid elongase 5)
- fgf1a (fibroblast growth factor 1a)
- fgf23 (fibroblast growth factor 23)
- fosab (Fos proto-oncogene, AP-1 transcription factor subunit b)
- fosl2 (FOS like 2, AP-1 transcription factor subunit)
- galr2b (galanin receptor 2b)
- gcgrb (glucagon receptor b)
- gdnfa (glial cell derived neurotrophic factor a)
- hsp70.3 (heat shock cognate 70-kd protein, tandem duplicate 3)
- hsp90aa1.2 (heat shock protein 90 alpha family class A member 1, tandem duplicate 2)
- ifng1r (interferon gamma related)
- il4 (interleukin 4)
- il6 (interleukin 6 (interferon, beta 2))
- kctd12.1 (potassium channel tetramerization domain containing 12, tandem duplicate 1)
- ldb2a (LIM domain binding 2a)
- LOC100149700
- ly86 (lymphocyte antigen 86)
- mboat4 (membrane bound O-acyltransferase domain containing 4)
- mef2cb (myocyte enhancer factor 2cb)
- msi2b (musashi RNA-binding protein 2b)
- mtf1 (metal-regulatory transcription factor 1)
- mthfd1a (methylenetetrahydrofolate dehydrogenase (NADP+ dependent) 1a, methenyltetrahydrofolate cyclohydrolase, formyltetrahydrofolate synthetase)
- mul2 (mitochondrial E3 ubiquitin protein ligase 2)
- ndr2 (nodal-related 2)
- nphs1 (NPHS1 adhesion molecule, nephrin)
- nr4a3 (nuclear receptor subfamily 4, group A, member 3)
- nr5a1a (nuclear receptor subfamily 5, group A, member 1a)
- pcdh15a (protocadherin-related 15a)
- pomk (protein O-mannose kinase)
- pou4f2 (POU class 4 homeobox 2)
- pth4 (parathyroid hormone 4)
- reep6 (receptor accessory protein 6)
- scube1 (signal peptide, CUB domain, EGF-like 1)
- sim1a (SIM bHLH transcription factor 1a)
- slc4a1b (solute carrier family 4 member 1b (Diego blood group))
- slit2 (slit homolog 2 (Drosophila))
- smad7 (SMAD family member 7)
- sox17 (SRY-box transcription factor 17)
- spred2b (sprouty related EVH1 domain containing 2b)
- tfpi2 (tissue factor pathway inhibitor 2)
- tgfb1a (transforming growth factor, beta 1a)
- tmem41b (transmembrane protein 41B)
- tnfb (tumor necrosis factor b (TNF superfamily, member 2))
- twsg1a (twisted gastrulation BMP signaling modulator 1a)
- vegfd (vascular endothelial growth factor D)
- zic3 (zic family member 3 heterotaxy 1 (odd-paired homolog, Drosophila))
